Organism: Sus scrofa
Source: Gene Ontology annotations
Aspect: molecular function
Evidence codes: IEA electronic annotation

Genes annotated directly (3):
- PRF1 (perforin 1): enables, IEA
- MMD2: enables, IEA
- MMD (monocyte to macrophage differentiation associated): enables, IEA

GO term: pore-forming activity
An activity in which a protein is inserted into the membrane of another cell where it forms transmembrane pores. Pores disrupts the integrity of the cell membrane, resulting in deregulated ion homeostasis, cellular dysfunction, and can result in cell death.
Identifier: GO:0140911
Synonyms: pore forming activity
Parent terms: is a molecular_function
